ZNF581 (zinc finger protein 581)
Homo sapiens, DoRothEA, low-confidence levels D and E

Confidence scale: A (highest, curated) to E (lowest, predicted from motifs or co-expression)

Confidence E, positive mode of regulation (507):
ABHD14B, ACD, ADCK2, ADCK5, ADPRM, AGAP3, AHCY, AIP, ALKBH4, ALKBH7, ANP32B, AP2A2, APBA3, ATG9A, ATP2A2, ATP5F1D, ATP5MC2, AUP1, AXIN1, BAD, BAX, BBC3, BBLN, BCL2L12, BFAR,
BLOC1S3, BORCS6, BPNT2, BRAT1, BRI3, BRMS1, BTBD2, BTF3, C11orf68, C14orf93, C16orf86, C18orf21, C19orf53, C1orf35, C1orf56, C21orf58, CAMLG, CARHSP1, CCDC124, CCNG1, CCNI, CDC34, CDIPT, CERS4, CHUK,
CIZ1, CLN3, CLTA, COA8, COMMD6, COQ8A, COX4I1, COX7A2L, CPNE1, CPTP, CREB3L4, CRTC2, CSNK2A2, CTDNEP1, CUTA, CXXC1, DAGLB, DALRD3, DAXX, DDB2, DDRGK1, DEAF1, DEDD2, DHPS, DHRS3,
DMAC2, DNAJC4, DNAL4, DNASE2, DNM1L, DPP7, DVL2, DYM, DYRK1B, ECSIT, EEF1A1, EEF1D, EEF2, EFNA3, EFNA4, EIF2D, EIF3D, EIF3E, EIF3F, EIF3G, EIF3H, EIF3K, EIF3L, EIF4B, EIF4EBP3,
ELOF1, EMP1, ENKD1, ENTREP3, EPRS1, ERGIC3, ERP29, FAM110A, FAM174C, FAM89B, FANCE, FAU, FBL, FBXO44, FBXW4, FBXW5, FCGRT, FKBP1B, FKBP8, FUZ, GAA, GABARAP, GCHFR, GEMIN4, GFER,
GFM1, GHDC, GID8, GIT1, GMPR2, GNPTG, GPANK1, GPR108, GPR137, GTF2F1, GTF3C5, GUSB, H1-10, H2AC25, H2AJ, H4C9, HAUS4, HAUS8, HDAC10, HEBP1, HEXD, HIGD2A, HINFP, HSD11B1L, HTRA2,
IARS1, IGBP1, IMPDH2, ING4, INPP5K, JAGN1, JOSD2, KDELR1, KLHDC3, KXD1, LCMT1, LDAF1, LEMD2, LENG9, LETMD1, LRP10, LSM2, LSM7, LTA4H, MAD2L2, MAF1, MAP2K2, MAP2K5, MAPRE1, MARCHF9,
MAX, MAZ, MBD3, MBOAT7, MCM7, MCOLN1, MCRIP1, MCRIP2, MED25, MEN1, METTL23, METTL25B, METTL9, MGAT4B, MIIP, MLST8, MOB2, MOSPD3, MPG, MPST, MRGBP, MRPL10, MRPL43, MRPL45, MRPS18B,
MRPS2, MRPS24, MTIF3, MTMR14, MVB12A, MXD4, MYG1, MYL6B, MYPOP, MZT2A, MZT2B, NACA, NAGPA, NAP1L1, NATD1, NBL1, NDUFB11, NDUFS1, NECAP2, NELFA, NELFB, NFKBIL1, NINL, NKAPD1, NLE1,
NME3, NOA1, NOB1, NOP53, NOSIP, NPC2, NPM1, NPRL3, NR2C2AP, NSA2, NT5C, NTAN1, NUBP2, NUDT18, NUPR1, OAZ1, OCEL1, ORAI3, OTUD5, OXA1L, P2RX4, PAOX, PCBP2, PCGF1, PDRG1,
PFDN5, PGLS, PHB2, PHF20L1, PIH1D1, PIK3IP1, PKN1, PLD3, PLXNB2, PMPCB, POLD4, POLL, POLR1D, POLR1E, PPM1M, PPP1R37, PQBP1, PRKCSH, PRR14, PSMA3, PSMC2, PSMD1, PSME1, PSMG2, PSPN,
PTDSS2, PYGO2, RAB24, RACK1, RASSF7, RBM10, RBM12, RBMX2, RETREG2, RETREG3, REXO4, RFNG, RFXANK, RHBDL1, RHOD, RHOG, RITA1, RNASEH2C, RNF113A, RNF135, RP9, RPL10, RPL10A, RPL11, RPL12,
RPL13, RPL13A, RPL14, RPL15, RPL18, RPL18A, RPL19, RPL21, RPL22, RPL23, RPL23A, RPL24, RPL26, RPL27, RPL27A, RPL28, RPL29, RPL3, RPL30, RPL31, RPL32, RPL34, RPL35, RPL35A, RPL36,
RPL36AL, RPL37, RPL37A, RPL38, RPL39, RPL4, RPL41, RPL5, RPL6, RPL7, RPL7A, RPL8, RPLP0, RPLP1, RPLP2, RPP25L, RPS10, RPS11, RPS12, RPS13, RPS14, RPS15, RPS15A, RPS16, RPS17,
RPS18, RPS19, RPS2, RPS20, RPS21, RPS23, RPS24, RPS25, RPS27, RPS27A, RPS28, RPS29, RPS3, RPS3A, RPS4X, RPS5, RPS6, RPS6KB2, RPS7, RPS8, RPS9, RPSA, RPUSD4, RRP15, RTN2,
S100A13, SAT2, SCNM1, SDHAF1, SEC11A, SELENOH, SF3A2, SGF29, SGTA, SH3GL1, SHARPIN, SHMT2, SIRT6, SLC20A2, SLC25A1, SLC25A38, SLC25A6, SLC26A11, SLC27A1, SLC35H1, SLC41A3, SLC43A1, SLC66A1, SLC75A1, SMIM26,
SMIM29, SMPD2, SNAPC2, SNHG32, SNRPD2, SOX12, SPSB3, SSH3, SSNA1, SSR2, STARD10, STARD3, STAT6, STK16, STUB1, STX10, SURF1, SURF2, SYF2, SYS1, TBC1D10B, TBC1D22A, TBCC, TBKBP1, TCF3,
TESK2, TEX264, TFAP4, TFEB, TGIF1, THAP11, THAP3, THAP4, THG1L, TIGD5, TIMM23B, TIMM29, TIMM9, TKT, TMEM101, TMEM115, TMEM219, TMEM91, TMUB1, TNIP1, TOMM7, TOP1MT, TPRA1, TPT1, TRADD,
TRAPPC2L, TRIM11, TRIM28, TRIR, TRMT2A, TRNAU1AP, TSC22D4, TSEN34, TSSC4, TTC9C, UAP1L1, UBA52, UBAC2, UBALD2, UBE2I, UBL7, UBLCP1, UBQLN4, UBXN1, UBXN6, UCK1, UNC93B1, USE1, USF2, USP14,
UXT, VAT1, VIPAS39, VKORC1, VPS37D, VPS51, WDR54, WDR83OS, WIPI2, XAB2, XRCC1, YIPF3, YPEL3, ZBED11, ZDHHC7, ZFTRAF1, ZMYM3, ZNF16, ZNF205, ZNF277, ZNF282, ZNF296, ZNF358, ZNF395, ZNF408,
ZNF444, ZNF524, ZNF579, ZNF688, ZNF768, ZNHIT3, ZSWIM1
